EIF2AK3 (Homo sapiens): relations recorded in curated interaction databases

EIF2AK3 interacts with AKT1 (BioGRID) [PMID 24462114]; ARSG (IntAct/BioGRID) [PMID 28514442]; ASIC1 (IntAct/BioGRID) [PMID 28514442]; ASIC4 (IntAct/BioGRID) [PMID 28514442, 33961781]; ATF6 (BioGRID) [PMID 34623328]; ATP2A1 (BioGRID) [PMID 34079125]; B3GAT1 (BioGRID) [PMID 34079125]; B4GAT1 (IntAct/BioGRID) [PMID 28514442, 33961781]; BCAP31 (BioGRID) [PMID 34079125]; BCL6 (IntAct/BioGRID) [PMID 16147992]; BFAR (BioGRID) [PMID 32614325]; CA9 (BioGRID) [PMID 28692057]; CANX (IntAct/BioGRID) [PMID 29568061]; CDC42 (BioGRID) [PMID 31871319]; CGA (BioGRID) [PMID 33961781]; CHRNA9 (IntAct/BioGRID) [PMID 26186194, 28514442, 33961781]; CHRNB2 (BioGRID) [PMID 33961781]; CHRNB4 (BioGRID) [PMID 33961781]; CHRND (IntAct/BioGRID) [PMID 28514442, 33961781]; CKAP4 (BioGRID) [PMID 34079125]; CLEC4D (BioGRID) [PMID 34709727]; CLEC4E (BioGRID) [PMID 34709727]; COPS5 (BioGRID) [PMID 15234121]; DAD1 (BioGRID) [PMID 35271311]; DDOST (BioGRID) [PMID 35271311].
EIF2AK3 interacts with DERL1 (BioGRID) [PMID 34079125]; DLK2 (IntAct/BioGRID) [PMID 28514442, 33961781]; DNAJC1 (BioGRID) [PMID 33957083]; DNAJC16 (BioGRID) [PMID 33957083]; DNAJC25 (BioGRID) [PMID 33957083]; DNAJC3 (BioGRID/HPRD) [PMID 12446838]; DND1 (BioGRID) [PMID 33961781]; EIF2A (IntAct/BioGRID) [PMID 22268531, 32938586]; EIF2S1 (BioGRID/HPRD) [PMID 11555640, 16720581]; ELOVL5 (BioGRID) [PMID 34079125]; EMD (BioGRID) [PMID 34079125]; ERGIC2 (BioGRID) [PMID 34079125]; FAS (BioGRID) [PMID 18787411]; FKBP8 (BioGRID) [PMID 32877691]; FMOD (BioGRID) [PMID 33961781]; FOXK1 (IntAct/BioGRID) [PMID 25609649]; FOXK2 (IntAct/BioGRID) [PMID 25609649]; GJA1 (BioGRID) [PMID 34079125]; GJD3 (BioGRID) [PMID 34079125]; GLT8D2 (IntAct/BioGRID) [PMID 26186194, 28514442, 33961781]; GRIA3 (IntAct/BioGRID) [PMID 28514442]; HFE (BioGRID) [PMID 33961781]; HLA-C (BioGRID) [PMID 26186194]; HLA-DQA1 (BioGRID) [PMID 33961781]; HLA-DRA (IntAct/BioGRID) [PMID 26186194, 28514442, 33961781].
EIF2AK3 interacts with HLA-DRB1 (IntAct/BioGRID) [PMID 28514442, 33961781]; HLA-E (IntAct/BioGRID) [PMID 26186194, 28514442, 33961781]; HSD17B11 (BioGRID) [PMID 34079125]; HSD3B7 (BioGRID) [PMID 34079125]; HSP90AA1 (BioGRID/HPRD) [PMID 12446770]; HSP90B1 (IntAct/BioGRID) [PMID 11907036]; HSPA5 (IntAct/BioGRID/HPRD) [PMID 11907036, 20371724, 26472337, 27187154, 27238082, 28534368]; IKBKB (HPRD) [PMID 10848580]; ILF2 (BioGRID) [PMID 26472337]; ILF3 (BioGRID) [PMID 26472337]; ITM2C (BioGRID) [PMID 33961781]; KIR2DS3 (BioGRID) [PMID 33961781]; LDLRAD1 (BioGRID) [PMID 33961781]; LMAN1 (BioGRID) [PMID 34079125]; LNPK (BioGRID) [PMID 34079125]; LRRC59 (BioGRID) [PMID 34079125]; MPL (BioGRID) [PMID 33961781]; NCEH1 (IntAct/BioGRID) [PMID 28514442, 33961781]; NEK4 (IntAct/BioGRID) [PMID 25798074]; NFE2L2 (BioGRID/HPRD) [PMID 14517290]; NHLRC3 (BioGRID) [PMID 33961781]; NUP155 (BioGRID) [PMID 34079125]; OGFOD3 (IntAct/BioGRID) [PMID 26186194, 28514442, 33961781]; OR2M7 (BioGRID) [PMID 33961781]; OR6T1 (BioGRID) [PMID 33961781].
EIF2AK3 interacts with OST4 (BioGRID) [PMID 35271311]; OTULINL (BioGRID) [PMID 31056421]; P2RX2 (IntAct/BioGRID) [PMID 28514442, 33961781]; PANX1 (BioGRID) [PMID 34079125]; PCDH20 (IntAct/BioGRID) [PMID 28514442, 33961781]; PCDHA12 (IntAct/BioGRID) [PMID 28514442, 33961781]; PCDHA4 (IntAct/BioGRID) [PMID 28514442, 33961781]; PCDHB1 (BioGRID) [PMID 33961781]; PCDHB11 (IntAct/BioGRID) [PMID 28514442]; PCDHGA4 (BioGRID) [PMID 33961781]; PCDHGB4 (IntAct/BioGRID) [PMID 28514442, 33961781]; PLGRKT (IntAct) [PMID 29568061]; PPIC (BioGRID) [PMID 33961781]; PTPN1 (BioGRID) [PMID 32877691]; PTRH2 (BioGRID) [PMID 29568061]; PXMP2 (BioGRID) [PMID 34079125]; RAB35 (BioGRID) [PMID 34079125]; RAB3B (BioGRID) [PMID 34079125]; RAB5A (BioGRID) [PMID 34079125]; RAB7A (BioGRID) [PMID 34432599]; RAB9A (BioGRID) [PMID 34079125]; RAC2 (BioGRID) [PMID 31871319]; RAC3 (BioGRID) [PMID 31871319]; REEP5 (BioGRID) [PMID 34079125]; RHBDD1 (BioGRID) [PMID 31177093].
EIF2AK3 interacts with RHBDL3 (BioGRID) [PMID 22795130]; RHOA (BioGRID) [PMID 31871319]; RHOC (BioGRID) [PMID 31871319]; RHOD (BioGRID) [PMID 31871319]; RHOG (BioGRID) [PMID 31871319]; RIPK2 (BioGRID) [PMID 34623328]; RMDN3 (BioGRID) [PMID 32877691]; RND2 (BioGRID) [PMID 31871319]; RPN1 (BioGRID) [PMID 34079125, 35271311]; RPN2 (IntAct/BioGRID) [PMID 28514442, 33961781, 34079125, 35271311]; SCN3B (IntAct/BioGRID) [PMID 28514442, 33961781]; SEC61B (BioGRID) [PMID 34079125]; SEC62 (BioGRID) [PMID 34079125]; SEC63 (BioGRID) [PMID 33957083]; SFTPC (IntAct/BioGRID) [PMID 28514442, 33961781]; SIRT6 (BioGRID) [PMID 34244565]; SLC25A46 (BioGRID) [PMID 32877691]; SSR1 (BioGRID) [PMID 34079125]; ST14 (BioGRID) [PMID 33961781]; ST7 (BioGRID) [PMID 29395067]; STIM1 (BioGRID) [PMID 34079125]; STT3B (BioGRID) [PMID 35271311]; STX4 (BioGRID) [PMID 34079125]; STX7 (BioGRID) [PMID 34079125]; SUZ12 (BioGRID) [PMID 24457600].
EIF2AK3 interacts with SYNE3 (BioGRID) [PMID 34079125]; TBL2 (BioGRID) [PMID 25393282, 25976671, 26239904]; TCTN3 (IntAct/BioGRID) [PMID 26638075]; TGIF2LY (IntAct/BioGRID) [PMID 28514442, 33961781]; TGOLN2 (BioGRID) [PMID 35696571]; TMED7 (BioGRID) [PMID 33961781]; TMEM106A (BioGRID) [PMID 33961781]; TMEM216 (IntAct/BioGRID) [PMID 26638075]; TMPO (BioGRID) [PMID 34079125]; TMPRSS11B (BioGRID) [PMID 34709727]; TMPRSS3 (IntAct/BioGRID) [PMID 28514442, 33961781]; TMPRSS4 (BioGRID) [PMID 34709727]; TMT1A (BioGRID) [PMID 34079125]; TRAF1 (BioGRID) [PMID 25996949]; TSPAN16 (BioGRID) [PMID 33961781]; TUSC3 (BioGRID) [PMID 33961781]; VAPA (IntAct/BioGRID) [PMID 28514442]; VIRMA (BioGRID) [PMID 29507755]; VTCN1 (BioGRID) [PMID 32938586]; ZRANB1 (BioGRID) [PMID 35944360].